Organism: Rattus norvegicus
Source: miEAA, GO Annotations indirect mature

microRNAs (1):
- rno-miR-200a-3p

microRNA set: regulation of epithelial cell differentiation (GO:0030856)
